pyridoxal kinase activity
Schizosaccharomyces pombe, Gene Ontology annotations

Catalysis of the reaction: ATP + pyridoxal = ADP + pyridoxal 5'-phosphate.

Identifier: GO:0008478
Parent terms: is a kinase activity; is a phosphotransferase activity, alcohol group as acceptor
Aspect: molecular function
Evidence codes: IBA biological aspect of ancestor; IEA electronic annotation

Genes annotated directly (2):
- SPOM_SPAC6F6.11C (pyridoxine-pyridoxal-pyridoxamine kinase): enables, IEA; IBA
- SPOM_SPCC18.10 (pyridoxine-pyridoxal-pyridoxamine kinase): enables, IEA; IBA
